# PMC7674452-41598 2020 76891 MOESM1 ESM.xlsx-Enrichment Down-Reg genes-Unnamed 31

Organism: Homo sapiens
Source: Enrichr library Rummagene signatures
Set type: gene sets mined from supplementary tables of open-access papers
Resource: https://rummagene.com/

Labelled down (11):
ADD2, ADH5, B3GNT2, GPD1L, KRAS, PAFAH1B1, PRKCB, PSMB7, PSMD14, SLC9A6, UQCRC2

Study: PMC7674452
